Organism: Rattus norvegicus
Source: Gene Ontology annotations
Aspect: biological process
Evidence codes: ISO sequence orthology; ISS sequence or structural similarity

Genes annotated directly (1):
- Shh (sonic hedgehog signaling molecule): involved in, ISS; ISO

GO term: positive regulation of kidney smooth muscle cell differentiation
Any process that activates or increases the frequency, rate or extent of kidney smooth muscle cell differentiation.
Identifier: GO:2000358
Parent terms: is a positive regulation of smooth muscle cell differentiation; is a regulation of kidney smooth muscle cell differentiation
Regulates: positively regulates kidney smooth muscle cell differentiation
